HCC1428
Homo sapiens, Harmonizome dataset CCLE Cell Line Gene CNV Profiles

disease: adenocarcinoma (mammary gland primary) (Cell Line Ontology, CLO_0003637)

Set type: cell line
Association: gene-cell line associations by copy number variation of gene across cell lines
Measurement: copy number variation by microarray

High copy number (1714):
CCDC170, DEPDC4, SCYL2, ACTR6, GOLGA2P5, MIR1827, ABCC2, CA8, RAB2A, LOC100130298, CHD7, SDCBP, UBXN2B, CYP7A1, NSMAF, TOX, LOC100507651, LOC286177, LINC00588, ESR1, MOS, RPS20, SNORD54, CPNE3, E2F5,
RBIS, MIR1257, MIR4470, ASPH, LOC100500773, GDF6, FAM110B, CNGB3, GEM, LOC100288748, PLEKHF2, CDH17, CA13, CHCHD7, TMEM68, LYN, SBF1P1, TGS1, TSPYL5, TRIQK, PSKH2, MAPK8, CA3, CA2, RP1,
XKR4, MTERF3, MTDH, WWP1, RMDN1, LINC02906, CIBAR1, RBM12B-AS1, RBM12B, TMEM67, CIBAR1-DT, PDP1, MIR378D2, LINC01298, ZC2HC1A, IL7, PKIA, PEX2, ZFHX4-AS1, ZFHX4, FSBP, INTS8, RAD54B, NDUFAF6, TP53INP1,
CCNE2, PTDSS1, CA1, HEY1, ESRP1, E2F7, MIR3150B, MIR3150A, PENK, BPNT2, LINC00968, PLAG1, CPQ, RPL13AP5, FLJ46284, RPL30, SNORA72, RIDA, LAPTM4B, ERICH5, ATP6V0D2, CLVS1, SDR16C5, SLC7A13, ARHGAP22,
MIR875, MIR599, COX6C, RGS22, RNF19A, CFAP418, DCAF4L2, HNRNPKP3, API5, TAF4, STMN2, CTHRC1, SLC25A32, FZD6, CSRP2, ZDHHC17, MIR548AO, SNX16, CHMP4C, SLC10A5, ZFAND1, IMPA1, FBXO43, POLR2K, DCAF13,
CNBD1, MIR4471, ANKRD46, KCNS2, TMEM273, FAM170B-AS1, FAM170B, MIR4294, VSTM4, LRRC18, C1orf87, POP1, MATN2, PABPC1, MMP16, SLEAR, LOC221122, TP53I11, TSPAN18, SYT13, SEC14L1P1, ALKBH3-AS1, ALKBH3, BLTP3B, RIPK2,
CCDC59, CHST1, MIR129-2, TTC17, DPY19L4, MIR3151, BAALC-AS1, BBS10, BAALC-AS2, OSBPL8, ATP6V1C1, MRPS28, FABP5, MIR5708, PMP2, FABP12, FABP4, FABP9, SPAG1, SNX31, OSR2, WDFY4, STK3, DRAM1, OGDHL,
C10orf53, OSGIN2, YWHAZ, PAG1, PRDM11, ALX4, CD82, NIPAL2, WASHC3, IGF1, PMCH, NUP37, PARPBP, COX4I1, MPV17L2, RAB3A, IFI30, PIK3R2, PDE4C, MAST3, C11orf96, ACCSL, IQCN, LOC729966, METTL25,
RUNX1T1, C12orf42, STAB2, NTS, MIR670, MIR3188, JUND, FAM135B, LOC100507384, GCNT7, RTF2, FAM209B, FAM209A, AURKA, CASS4, CSTF1, BAALC, MIR548D1, MIR548AA1, AZIN1, MIR548A3, TPD52, NKAIN3, NACA4P, LOC100506384,
NAV3, DCSTAMP, EDN3, LRP12, ZBTB10, RSPO2, ASAH2, TMEM64, MIR5680, DRGX, C10orf71, LRP4, SDC2, LRP4-AS1, REXO1L1P, PTP4A3, ZNF706, PGBD3, CALB1, MROH5, SLC18A3, DECR1, LINC00534, MTVR2, DGKE,
MIR3614, TRIM25, CHAT, CDH4, MIMS2, FRMPD2, NBN, KITLG, RLIG1, ZC3H11D, CEP290, TMTC3, EMC8, MC3R, ECHDC3, MIR617, USP6NL, ASCL1, LINC00485, LINC02716, MIR1252, IL12RB1, GPR20, LINC01300, ASAH2B,
LINC00710, ACCS, EXT2, SFTA1P, A1CF, CELF2-AS2, KLF10, TFAP2C, RRM2B, COIL, ALX1, CHRAC1, PAWR, RASSF9, LSM4, DENND3, MIR3189, MIR646HG, CDH26, OTUD6B, MIR4661, SLC26A7, C17orf67, PHLDA1, NDUFA12,
MIR4533, LRRC25, SSBP4, ISYNA1, GDF15, PHACTR3, ENY2, NUDCD1, NECAB1, DPYS, ZNF831, SNORD67, PTF1A, MSRB2, KLHL26, TMEM59L, REX1BD, CRLF1, CUEDC1, MRPS23, FOXF1, HSD17B12, FENDRR, MTHFSD, FOXL1,
FOXC2, FLJ30679, PPP1R3D, FAM217B, LOC100130992, EBLN1, SYCP2, COMP, CRTC1, UTP20, SPIC, ARL1, PAH, MYBPC1, SYCP3, CHPT1, VPS13B, MIR5582, ERCC6, LINC00226, GNPTAB, SLC17A8, GAS2L3, ANO4, SLC5A8,
MIR2053, NR1H4, AGO2, MIR618, LIN7A, EIF3E, MIR4303, MIR1251, MIR135A2, PIP4P2, C8orf88, UPF2, LRRIQ1, TSPAN19, CBLN4, MYF5, MYF6, LOC146513, LINC00917, SLC35C1, CLLU1-AS1, CLLU1, BTG1, MIR605, CELF2,
UBR5, MIR4480, KCNK9, AKAP1, TRAPPC9, SLC45A4, PTPRQ, NELFCD, SLMO2-ATP5E, PRELID3B, TUBB1, CTSZ, ATP5F1E, NUDT5, NT5DC3, ANKFN1, DNAJC1, NAP1L1, VEZF1, SRSF1, PROSER2-AS1, PROSER2, CSTF2T, KRT19P2, MIR492,
PLEKHG7, NOG, ZNF704, FKBP8, ODF1, ARL5B, NSUN6, SCPEP1, RNF126P1, TRHR, SPAG6, LOC100499489, NEDD1, RAB22A, UBA52, ARMC3, LOC283070, RIMS2, COMMD3, CKAP5, LINC01465, MIRLET7I, MON2, PPP1R12A, AVPR1A,
SFMBT2, LINC00700, EMC2, SGMS1, SLC6A15, ITIH5, GNAS, LOC728084, SLC29A3, APCDD1L, APCDD1L-DT, PHF21A, PEX16, LARGE2, FREY1, MAPK8IP1, CRY2, ARFGAP2, MKRN9P, PACSIN3, CAMK1D, RALYL, TDG, HSP90B1, UQCC6,
MIR3652, LINC01619, MMD, TOM1L1, COX11, EFR3A, MIR4675, OTOGL, CREB3L1, MIR3160-1, MIR3160-2, CHRM4, DGKZ, MIR4688, MDK, UPF1, SYBU, CERS1, GDF1, TTC41P, HARBI1, CDC123, SLC39A12-AS1, LPO, MPO,
OR4D1, OR4D2, EPX, MSX2P1, MKS1, SLC39A12, DYNLL2, SUPT4H1, TSPOAP1, MIR142, MIR4736, DCDC1, OC90, SYT1, PGPEP1, HHLA1, LINC00317, FGD6, KXD1, LOC643770, SLC9A7P1, NR2C1, PCTP, ATG13, ELL,
OTUD1, RPP38, RPP38-DT, KLF6, PPIAP30, COL22A1, PRKCQ-AS1, CCDC3, MASTL, YME1L1, ACBD5, LRRC37A6P, APBB1IP, FAM238B, PDSS1, ZNF408, GAD2, FAM238A, COMMD3-BMI1, BMI1, SNORD98, PRKCQ, MINDY3, ACBD7, OLAH,
TET1, LOC399715, KCNV1, ZFAT-AS1, LINC00200, PPFIA2, VEZT, MIR331, MIR3685, ACSS3, MIR4699, OR4S1, MYO3A, ARHGAP1, NPEPL1, STX16-NPEPL1, STX16, ITIH2, KIN, ATP5F1C, FBH1, ANKRD16, IL15RA, TAF3, GATA3-AS1,
MIR1915, MIR1915HG, GATA3, MIR296, MIR298, GNAS-AS1, MIR3155B, MIR3155A, UQCRB, SPI1, VAPB, SKIDA1, MADD, MYBPC3, SLC39A13, RAPSN, PSMC3, CELF1, DDB2, NR1H3, ACP2, MTCH2, RBM17, AGBL2, FNBP4,
HPYR1, IRF8, CSTPP1, GDI2, IL2RA, C10orf67, DIP2C-AS1, MIR5699, NFYB, HCFC2, MRPL42, UBE2N, LOC100507205, MBL2, HLF, STXBP4, DCN, IDI1, IDI2-AS1, IDI2, GTPBP4, HOMER3, DDX49, COPE, TMEM74,
MIR603, IL36R, WDR37, EEA1, AMBRA1, PITRM1-AS1, KIFBP, DDX21, PITRM1, GPR158-AS1, DDX50, TSPOAP1-AS1, ABRA, MAL2, MIR5700, CEP83-DT, NEBL-AS1, CACNB2, TMEM100, USP44, SLC25A3, SNORA53, SOCS2-AS1, SOCS2, OR4C3,
PHYH, MCM10, UCMA, NMT2, FAM171A1, LRRC37A3, ANKRD26, DNA2, SLC25A16, RMST, ABI1, OR4B1, OR4X1, OR4X2, ITGA8, TNFRSF11B, F2, SLC9A2, PPM1H, EID3, ANXA2P3, IL33R, CUBN, ADARB2-AS1, LINC02089,
KCNQ3, RXYLT1, NME2, NME1-NME2, NME1, DUSP6, PTPMT1, KBTBD4, FAM180B, NDUFS3, C1QTNF4, MIR4756, NUP160, PLXDC2, PFKFB3, POC1B, KICS2, ENPP2, IL18RAP, MIR4772, SLC9A4, AARD, RAD21, RAD21-AS1, MIR3610,
GLT8D2, QSER1, EBAG9, OPTN, RBM38, MIR30D, MIR30B, PPP4R1L, SUGP2, KERA, LUM, PMEPA1, MIR4532, ZBP1, PCK1, CTCFL, NCALD, LOC286094, METAP2, PRTFDC1, CCN3, THNSL1, ENKUR, LOC100507377, CIMIP1,
ATP2B1-AS1, CCAR1, ARHGAP21, LARP4B, GRHL2, HSF5, RNF43, ANGPT1, SEPTIN4, MTMR4, ZFPM2, SNRPF, TMCC3, ADARB2, MIR1265, PLXNC1, CEP83, NEBL, SUMO1P1, TMPO, TMPO-AS1, NTSR1, AMDHD1, CCN4, NDRG1,
UTP23, LMO2, HERC4, SIRT1, MED30, CDNF, SUV39H2, C11orf91, CD59, HSPA14, PKHD1L1, HELZ2, LINC00029, LINC01056, PBLD, HNRNPH3, ATOH7, RUFY2, PRPF18, MIR4325, BEND7, ASB13, BMP7, OR4C45, ST3GAL1,
RSU1, PFKP, CALML5, AKR1C8, UCN3, TUBAL3, CALML3, NET1, ST8SIA6-AS1, TRDMT1, PARP11, ZFAT, LINC00659, PSAP, SAMD12-AS1, VSIR, ELK3, CDK17, PCMTD2, PPDPF, LOC100507424, RHNO1, SPO11, IL18R1, FOXM1,
MTRNR2L3, CRADD, SLC30A8, OGFR, MRGBP, FBXO3, COL9A3, DPH3P1, TCFL5, DIDO1, BHLHE23, HACD1, GID8, SLC17A9, FNDC11, PTK6, SRMS, GARIN6, SGPL1, PCBD1, UNC5B-AS1, UNC5B, DSCC1, EEF1A2, LOC574538,
SLC6A12, TAF2, DNAAF11, LINC00707, PFDN4, AKR1C3, ZMYND11, MLLT10, DEPDC7, SOX18, SLC25A42, C20orf204, CPSF4L, MTNAP1, CDC42EP4, ARMC6, MIR124-3, COL13A1, RGS19, LKAAEAR1, NPBWR2, PRF1, POC1B-GALNT4, GALNT4, PRPF6,
ZNF512B, SAMD10, UCKL1-AS1, ATP2B1, SRGN, SPOCK2, DNAJB12, RAE1, STOX1, UTP18, TCEA2, ANAPC16, CHRNA4, HAR1B, CCER1, LINC00615, ASAP1-IT1, DKK1, PRKG1-AS1, HAR1A, NTN4, ZNF682, EIF3H, HAL, LTA4H,
LINC00705, TASOR2, MANCR, MIR4326, ARFGAP1, DCLRE1C, MYT1, NAT10, KIF2B, FLJ16779, SEPHS1, KIAA1549L, YTHDF1, AKR1C4, FAM107B, MAP2K6, OR4A47, LRMDA, DOK5, NKAIN4, BIRC7, MIR3196, VIM, AKR1E2, AKR1C6P,
LOC283440, C10orf105, NRIP2, ITFG2, FKBP4, CDH23, CYP24A1, TMEM71, ZNF737, LINC00701, SLA, PHF20L1, VPS26A, LOC63930, TSPAN9, TBATA, PRMT8, CRACR2A, HAS2-AS1, HAS2, CSTF3-DT, TRPS1, GMEB2, CACNA1C-IT3, MICU1,
MIR3911, AKR1C1, LOC642361, ZGPAT, APAF1, IKBIP, COL20A1, MIR647, MIR1914, UCKL1, TPD52L2, ABHD16B, VCF1, SSTR2, COG1, ZNF90, GLIS1, MIR941-3, MIR941-2, MIR941-1, MIR941-4, DNAJC5, KCNQ2, MIR4524B, MIR4524A,
ABCA6, PIP4K2A, CHST3, DIP2C, ASAP1-IT2, MIR5194, PTPRJ, DDIT4, ASCC1, EPYC, VIRMA, ZNF728, DCP1B, LINC00940, MIR3649, KHDRBS3, MIR181A1HG, WNT5B, MYPN, TEX14, RAD51C, CAPRIN1, APOH, CAT, CACNA1C-AS1,
ABTB2, SLCO4A1-AS1, SLCO4A1, LPAR2, GMIP, ATP13A1, LINC00942, FBXL14, FAM133CP, ZNF217, OXR1, FRMD4A, COLEC10, SOX9, PSMA7, TG, ZFC3H1, THAP2, FAABTP, SS18L1, LSM14B, TRHDE-AS1, MTG2, NRBF2, MBTD1,
ST8SIA6, USP15, PCMTD1, MEGF9, ASAP1, CDK5RAP2, FAM20A, AKR1C2, PRKAR1A, MIR635, WIPI1, SLC16A6, ARSG, JMJD1C-AS1, TULP3, MIR1296, MIR133A2, MIR1-1HG, MIR1-1, CRMA, MIR4676, TMEM161A, LOC440461, SUPV3L1, LINC00857,
HK1, LINC00663, MIR3924, HKDC1, PBX4, NDUFA13, YJEFN3, CILP2, TSSK6, PLEKHM1P1, RPL38, MGC16275, TACR2, CACNA1C-AS4, STXBP1, ABCA10, LINC01553, CCDC6, TBC1D15, MRS2P2, PRR29, RAB21, ICAM2, ERN1, TYSND1,
AIFM2, CDK1, SAR1A, MACROH2A2, LOC729683, LIMD2, STRADA, TPH2, ABCA9, ABCA8, CSTF3, LINC00294, TCP11L1, UBE2D1, TFAM, CISD1, GH2, TCAM1P, GH1, CSH2, IPMK, CD79B, CSH1, RTKN2, B4GALNT3,
TMEM26, LRTM2, MIR634, LINC00536, ASTN2, PSMD12, HIPK3, ELF5, VCL, MRLN, ARFRP1, SLC16A9, HRH3, TMEM254, TMEM254-AS1, TNFRSF6B, ZNF101, LOC643339, C12orf56, TACO1, PLAU, C10orf55, SAMD12, RTEL1-TNFRSF6B, RTEL1,
STMN3, LOC400620, MAP1S, FCHO1, EXT1, ANXA11, DNAJC12, LIME1, SLC2A4RG, BORCS8, PHYHIPL, MEF2B, BORCS8-MEF2B, ARID5B, SRGAP1, ADIPOR2, AP3M1, SMG8, NEUROG3, FAM241B, PLA2G12B, OIT3, REEP3, AMZ2, AXIN2,
CA4, TTYH2, DNAI2, RHOBTB1, GPR142, BTBD17, KIF19, GPRC5C, PALD1, CD300C, HELZ, PGLS, UNC13A, NIBAN3, COLGALT1, CD300E, GTPBP3, ANO8, SLC27A1, ABCA5, MTBP, LRRC69, OTOP3, OTOP2, HID1,
FDXR, GNA13, AMZ2P1, ATP5PD, MRPL58, CDR2L, MAU2, SCN4A, RAG2, RAG1, IFTAP, TRAF6, NODAL, LRRC20, EIF4EBP2, FTSJ3, CD300LB, PSMC5, SMARCD2, DDX42, CCDC47, CD300A, ZNF486, FAM13C, LINC00511,
MEIG1, CSHL1, SEC61A2, ZNF714, MIR1270, EGR2, ADO, SUGP1, HAPLN4, TM6SF2, KCTD2, MTFR1, PPM1E, ARMC1, XPOT, MAP3K3, KPNA2, MBL1P, SFTPD, LOC100288974, CABCOCO1, ECD, NUDT13, FAM149B1, P4HA1,
MRPS16, MSS51, DNAJC9, DNAJC9-AS1, ANXA7, CFAP70, JAK3, INSL3, PLAC9, B3GNT3, ZNF626, NXNL1, TMEM221, MVB12A, BST2, C1QL3, PLVAP, ZNF362, LRRTM3, HELB, IRAK3, ATP6V1H, MICOS10, MICOS10-NBL1, LOC401463,
BHLHE22, LINC00251, LGR5, MIR4758, LINC00674, ZBTB46, MIR301A, PRR11, MIR454, SKA2, MIR4729, JMJD1C, YPEL2, GDPD1, RBBP8NL, ZNF85, ZNF430, DDA1, MRPL34, LINC01289, ANKLE1, ABHD8, USH1G, ADCY8, SCARNA20,
MCU, ZNF253, ZNF93, ZNF506, RPS21, CABLES2, ACE, KCNH6, CYB561, ARHGAP27P1, SOX17, NAT9, SLC38A12, GRIN2C, EHF, CD300LD-AS1, CD300LD, RAD52, CYRIB, ZWINT, KCNJ2, KCNJ2-AS1, SNORD104, SNORA50C, ZNF826P,
CACNG5, ZCCHC24, PPIF, ZNF503-AS2, ZNF503, RGS9, NUDT4, ZNF503-AS1, MILR1, MIR5047, MIR3064, POLG2, COMMD9, PRR5L, COMTD1, VDAC2, NPFFR1, PPA1, ZMIZ1-AS1, TCEA1, RGS20, HIP1, GLUD1P3, BMS1P4, LINC00673,
ZNF98, DHTKD1, PTTG3P, SNHG6, SNORD87, NR2C2AP, RFXANK, NCAN, MCMDC2, COPS5, TCF24, GOLGA2P9, TFF3, PPP1R42, ZNF99, PTRH2, ABCG1, CCDC77, MRPL15, STAM, ZNF729, CACNA2D4, GATAD2A, DDX5, LINC00469,
KDM5A, LINC00967, CRH, PDE7A, OSBPL2, PPP3CB, USP54, ZNF431, TAFA2, MIR3973, ZNF724, LINC02389, PTER, CYP7B1, PREX2, PECAM1, CA10, DHX40, TMTC2, ANK3, TXNRD1, LINC01299, NOL11, SNORA38B, MIR4737,
RNFT1, WFDC21P, LOC653653, TBC1D3P1-DHX40P1, GATA5, NR2F6, OCEL1, USE1, USHBP1, BABAM1, TSPAN15, MRPL13, CHCHD1, POFUT4, SEC24C, CHCT1, LDLRAD3, FADS6, TBX2, AGAP5, MYOZ1, SYNPO2L, TFF2, RRS1, RAB37,
MIR3615, NHERF1, CD300LF, CACNA1G-AS1, EPN3, MYCBPAP, SPATA20, ACSF2, RSAD1, CHAD, RRS1-DT, ADHFE1, SLC39A11, KCNJ16, LRRC59, SNTB1, LRRCC1, DCAF7, MTRNR2L5, CCDC38, LYPLA1, ZNF91, ADRM1, MIR10A, MIR124-2,
HOXB4, HOXB5, MIR124-2HG, LAMA5, NPBWR1, ZNF492, DYRK2, NINJ2, CLTC, LRRC4C, BICC1, LINC00856, CEP95, ZNF726, DNAJC5B, ZNF493, ZNF429, LINC00664, ZNF708, ZNF738, C17orf58, BPTF, SYVN1, TBK1, SPAG9,
ZNF14, MIR548Z, MIR548C, LEMD3, SDK2, LLPH, TMBIM4, LOC286189, TRIM55, LOC641367, ZNF100, ZNF43, ZNF676, TRHDE, DEPTOR, EME1, MRPL27, GGH, RSPH1, TFF1, TTPA, TMPRSS3, SACK1A-AS1, UBASH3A, HEATR6,
ZSWIM8-AS1, NDST2, ZSWIM8, LINC02875, PPM1D, ANKRD40, LUC7L3, ABCC3, ALKAL1, OPRK1, TSHZ2, LOC284080, GPR107, ZNF208, NACA2, PTK2, C8orf44, VCPIP1, DUSP29, DUSP13B, VXN, KAT6B, WFIKKN2, OPRL1, SGK3,
C8orf44-SGK3, FJX1, TRIM44, MYBL1, CACNG4, ZNF675, ZNF681, H2BC26, H2AC25, MIR4666A, ZMIZ1, CAMK2G, DLG5-AS1, ZHX2, HOXB-AS3, HOXB6, HOXB7, PRKCA, HOXB8, MIR196A1, HOXB9, TBC1D30, HOXB2, HOXB3, IFNG,
SAMD8, RPS24, POLR3A, TBX4, SMURF2, DDIT4L, DLG5, TEX2, LOC100505718, CSPP1, DERL1, KCNMA1, COL14A1, MIR548H4, EMCN, TBC1D3P2, CSMD3, IL22, MIR1343, APIP, SACK1A, MIR4663, TBC1D31, C8orf76, XYLT2,
MARCHF10, SLC37A1, INTS2, GSDMC, TANC2, APPBP2, H3-4, USP32, TRIM17, TRIM11, HOXB13, PRAC2, PRAC1, MIR3185, TOB1-AS1, TOB1, CACNG1, ERC1, RPS6KB1, WNK1, KLHL38, RPSA2, TTC4, SPDYC, CAPN1,
H2AZ1, LOC256880, GNS, SLC1A7, TSPAN8, TTLL7, IL26, PITPNC1, DLX3, DLX4, DNAJB14, DAPP1, LAMTOR3, SLC1A4, LOC400958, CEP68, YTHDF3, ARFGEF1, MSRB3, ITGA3, SAXO6, PRKG1, C8orf34, TTLL6, PDHX,
HAVCR1P1, CALCOCO2, ATP5MC1, CAND1, CD44, GIP, SNF8, UBE2Z, IGF2BP1, PRDM14, MTTP, TRMT10A, TMEM92, ZNF254, MED13, SLCO5A1, DPY19L2, PHOSPHO1, FLJ40194, GNGT2, ABI3, B4GALNT2, BRIP1, ANXA13, FER1L6-AS1,
PAMR1, SLC1A2, MROH7, MROH7-TTC4, MAGOH, CZIB, CPT2, RASSF3, EFCAB3, RNF139, ZNF365, TYW2, LINC01216, ATAD2, WIF1, PPP3CA-DT, RPSAP52, ZHX1, ZHX1-C8orf76, MRC2, ADH7, C4orf17, SLC22A20P, SGCA, H1-9P,
PPP1R9B, COL1A1, SAMD14, NTAQ1, TLK2, FAM91A1, JAK1, LOC100507564, VMP1, SLC39A8, CACNA1G, PGM1, MTSS1, NDUFB9, TATDN1, VAMP8, FBXO32, RB1CC1, LINC00964, ZNF572, SQLE, PDK2, PPP3CA, XKR9, SULF1,
NGFR, HMGA2, LOC286190, TRAM1, LACTB2, LRP8, PTPRB, GRIP1, NCOA2, TMEM65, VAMP5, TMEM150A, C2orf68, RNF181, PHB1, USP39, KLHL27, CEP112, ADK, ADH1C, ADH1B, ADH1A, PCNAP1, ADH6, METTL2A,
ZNF652, SNORA70G, TAC4, FLJ45513, KAT7, RAP1B, MIR21, DMAP1, ERI3, FER1L6, ZNF257, CFAP418-AS1, PTPRR, TRIM37, MAT2A, LOC100630918, GGCX, SSTR1, ELF3, ADH4, NXPH3, CDC42EP2, OBSCN, TIGD3, DPF2,
BCAS3, ADH5, YIPF1, SNTG1, LOC100507250, TIMM17A, MAGEB16, TRIB1, TMEM47, GPR37L1, LMOD1, SLC35B1, HULC, EIF4E, RNPEP, LOC100507053, SPOP, TEAD4, MIR3684, METAP1, IQSEC3, CTNNA3, FAM47C, DYNLT3, XK,
CYBB, FAM47B, CFAP47, PTPRVP, PTPN7, SHISA4, IPO9, ARL8A, ST18, POLA2, FAM117A, CPSF6, MIR1279, ADAMTS14

Low copy number (1080):
GSDMD, MIR1292, LRRC24, FKBP1A, LRRN4, PCNA, UBOX5-AS1, VPS28, MIR939, ZNF252P-AS1, ZFP41, C8orf33, LY6S-AS1, LYPD2, LY6E-DT, SCRIB, CPXM1, KIFC2, SPEF1, SDCBP2-AS1, LRRC14, SIRPG, SIRPD, DDRGK1, C20orf141,
C8orf82, SHARPIN, TMED10P1, ZNF252P, SLC52A2, RPL8, SCX, TIGD5, HGH1, MIR937, SLURP1, ZNF707, GRINA, MIR103B2, RAD21L1, PCED1A, FOXH1, TMEM74B, MRPS26, HSF1, PCNA-AS1, MAPK15, MIR1234, LOC643406, EXOSC4,
NRBP2, SHLD1, NOP56, TMX4, NAPRT, UBOX5, DGAT1, CCDC166, THEM6, ADRA1D, TGM6, TCF15, DEFB126, DEFB125, NSFL1C, MAFA, MAF1, GPT, LINC01433, LOC100289473, ZNF34, FAM110A, BMP2, AVP, FKBP1A-SDCBP2,
OXT, GPAA1, GNRH2, MIR4664, ZNF696, ZNF343, SNORD86, CPSF1, MROH6, MROH1, PARP10, ARRDC5, SLC39A4, CRLS1, CHGB, GPIHBP1, SNORD57, SIRPB2, CATSPERQ, PDYN, GFRA4, ISM1, SNORA51, LINC02878, ADISSP,
SNORD119, SNORD110, FBXL6, SACK1H, PROKR2, ZNF16, CYP11B2, CYP11B1, BOP1, PUF60, ZNF517, TOP1MT, SNRPB, PYCR3, SLC4A11, LGALS7B, PAK5, TMEM239, TMEM230, SCRT1, MIR103A2, CENPB, TRMT6, ZNF251, OPLAH,
GLI4, RECQL4, PPP1R16A, MIR661, SRXN1, SNORD56, HSPA12B, FASTKD5, SPATC1, SLC33A2, LY6E, LY6H, CYC1, SDCBP2, C20orf202, PANK2, HAO1, WDR97, RHPN1, RHPN1-AS1, SNPH, BTNL9, SNAP25, ANKEF1, VPS16,
SLC23A2, ARHGAP39, LAMP5, EPPK1, LINC00658, MCM8, TKTL2, TMA16, NAF1, ANP32CP, AP5S1, ARC, PSCA, LOC100288181, LY6K, ADGRB1, ITPA, NPY5R, NPY1R, JRK, PSMF1, GPCPD1, ZNF250, PTPRA, FOXN3-AS1,
OR2V1, ZNF7, HAND2, HAND2-AS1, ZFP62, MGAT1, LINC00847, HEIH, ADCK5, C20orf96, DEFB132, SIRPA, ZFTRAF1, RBCK1, SLC52A3, EEF1D, GML, PRNT, PRNP, PRND, TBC1D20, CDC25B, MKKS, GRIK3, DEFB129,
DEFB128, NRSN2, IQANK1, TRIB3, DNAAF9, CSNK2A1, ADAM33, ZCCHC3, PLEC, LZTS3, C1QTNF6, RNF24, TONSL, IDH3B, LOC339593, MAP2K4, FRG2, TGM3, SMOX, LINC00051, RASSF2, FAM218A, TRIM61, APELA, GK3,
MSMO1, MIR578, KLHL2, HSP90AA6P, LOC100506122, ZNF623, LINC02249, MAPKAPK5, TMEM192, CHRFAM7A, ADAM29, RNF122, DUSP26, USP47, EBF4, SIRT3, RIC8A, CIMAP1A, BET1L, MAML2, STK35, SIGLEC1, SOX12, JAG1, ATRN,
SCRT2, SPCS3, SPATA4, ASB5, SNAP25-AS1, SH3RF1, CBR4, TRIM60, ANXA10, HPF1, PPP2CB, AADAT, TEX15, UBXN8, GSR, RBPMS-AS1, HMGB2, SAP30, SCRG1, MIR4287, ESCO2, PBK, MIR3622A, MIR3622B, ELP3,
MIR3148, SARAF, INTS9, EXTL3, GALNT3, MIR4288, DUSP4, LINC00589, MBOAT4, LEPROTL1, CLU, CNTN6, CCDC25, ZNF395, PNOC, PLCB4, CEP44, MIR4276, FZD3, TTI2, MAK16, DDX60, DEFB127, COMMD5, OR2V2,
GUCY1B2, ZC3H3, FERMT1, HELT, ANGPT4, DDX60L, FXN, TLL1, NRG1-IT3, RBPMS, PURG, MFAP3L, SMIM18, NEK1, DCTN6, LINC02209, PNMA2, CHRNA2, GFUS, TRIM35, FBXO16, TGFB2, FGF20, HPGD, GLRA3,
EPHX2, CNOT7, ZDHHC2, FBXO8, LOC389247, ING2, TMC2, CDS2, SLX4IP, CLDN22, CLDN24, WWC2, WWC2-AS2, CIBAR1P2, WDR17, CDKN2AIP, ADAMDEC1, MIR4472-1, FGL1, NAT2, VPS37A, NKX3-1, STC1, NKX2-6, LOC100128993,
SH2D4A, INTS10, LPL, LZTS1, LZTS1-AS1, ATP6V1B2, KIF13B, NEFL, NEFM, POFUT3, GALNT7, INSL4, RLN2, VEGFC, HMBOX1, ENTPD4, WRN, LOC286114, AGA, FRG1, TRAPPC11, RWDD4, SNX12, NALF2, GDPD2,
ARR3, KIF4A, DLG3, PJA1, PDZD11, RAB41, TEX11, SLC7A3, AWAT1, IGBP1, EFNB1, ADAM7, CASP3, PRIMPOL, NAT1, PDGFRL, PCM1, SLC18A1, CPE, TSNARE1, RSPO4, GTF2E2, NUGGC, LOC728175, PTK2B,
ADRA1A, GNRH1, ASAH1, TNFRSF10A, R3HCC1, TNFRSF10A-DT, CFAP97, PPP2R2A, SCARA3, HRH2, XPO7, NPM2, FGF17, DOK2, SFTPC, MIR320A, POLR3D, PHYHIP, REEP4, LGI3, SORBS3, BIN3-IT1, C8orf58, PDLIM2, PIWIL2,
GFRA2, LOC286059, P2RY4, MIR676, STARD8, CENPU, SNAPC3, CLCN3, FOXD4, UHRF2, IL33, RANBP6, MIR4665, TPD52L3, ERMP1, MLANA, INSL6, DPYSL2, KCTD9, CDCA2, MIR101-2, LOC100507156, CHMP7, TNFRSF10D, BNIP3L,
LRP2BP, ANKRD37, SLC25A4, NUDT18, HR, DMTN, TNFRSF10B, RHOBTB2, LOC254896, AWAT2, LINC01093, SLED1, MIR3945, LOC731424, UFSP2, CFAP96, CCDC110, SNX25, CD274, BRD10, LINC00654, PDCD1LG2, RIC1, PTPRD, DOCK5,
EBF2, DMAC1, CER1, MSR1, PLPP6, HSP90AA4P, PSMB2, TFAP2E, EGR3, STOX2, BMP1, FHIP2B, MAVS, ROBO1, OTUD6A, ABR, PDLIM3, FOXN3, PLCB1, CDC37L1, OR51A7, MGC45800, MIR1305, CHRNA7, LINC01235,
PPP3CC, GPM6A, MPDZ, PSIP1, RLN1, ZDHHC21, SLC39A14, GLIS3-AS1, ST8SIA1, SPOCK3, CPNE4, FLJ38576, KLKB1, CYP4V2, MYO1B, TP53, LOC389705, NEIL3, TTC39B, SPATA6L, TLR3, LINC00583, MTUS1, SMIM31, BLVRB,
SLC7A2, CCDC171, TYRP1, ACSL1, ZFP42, MTNR1A, TRIML2, MARCHF1, LOXL2, PEBP4, BIN3, IFNL1, IFNL2, ACP7, DCTD, ZNG1A, PALLD, STMN4, F11, NR2E3, CAPN12, FBXO17, MRPS12, SARS2, FBXO27,
PUM3, VLDLR, KCNV2, VLDLR-AS1, CCAR2, GMFG, LRFN1, SYCN, NCCRP1, IFNL3, OR1S1, OR1S2, F11-AS1, SCARA5, TRIML1, LARP6, THAP10, LOC339975, LGALS4, ZNF546, PSMC4, ZNF780B, ZNF780A, DYRK1B, MGC15885,
MIR190A, ADPGK-AS1, ADAM28, EIF3K, MIR641, MIR629, TLE3, LEUTX, NFKBIB, HNRNPL, ECH1, RINL, SIRT2, CCER2, SAMD4B, MIR4530, ZFP36, MED29, PAF1, LGALS14, SUPT5H, DLL3, TIMM50, PLEKHG2, RPS16,
CLC, PAK4, SLC1A1, SENP8, IRF2, CT62, MIEN1, MIR4728, TCAP, PNMT, STARD3, PGAP3, LGALS13, LGALS16, LGALS17A, EID2B, LOC100129935, EID2, SELENOV, LURAP1L, FBL, HIGD2B, MIR630, GOLGA6B, BBS4,
LGALS7, ACTN4, MAP4K1, LRRC49, TNFRSF10C, PLD3, HIPK4, PRX, CCNP, TTC9B, INSIG2, HCN4, EN1, SPTBN4, LY6D, ENPP6, F2RL3, SIN3B, NEUROD2, PPP1R1B, TEKTL1, CASP14, SLC1A6, WIZ, MIR1470,
RASAL3, PGLYRP2, CSGALNACT1, MAP3K10, ADPGK, OR7A5, OR7A10, OR7C1, HEXA-AS1, HEXA, ZNF333, GRB7, TMEM202, OR7A17, GRAMD2A, OR7C2, C19orf47, AKT2, DOCK8-AS1, LYNX1, FSTL5, HAUS8, CYP4F3, CYP4F22, OR10H5,
CYP4F24P, OR10H3, CHERP, C19orf44, OR10H4, LINC00661, LINC00905, NOTCH3, OR1I1, OR4F21, REC114, OR10H1, UCA1, INSYN1, CD276, HACL2, SYDE1, MIR639, DNAJB1, TBC1D21, DNASE2, JUNB, RTBDN, RNASEH2A, PRDX2,
MAST1, MTMR7, SMIM7, LOC283731, ISLR2, ISLR, STRA6, DMRT2, CYP4F8, SORBS2, SNORD41, HOOK2, BEST2, GET3, TRIR, STOML1, KLF1, SYCE2, GCDH, FAM32A, RAB8A, CIB3, HSH2D, ZPBP2, CALR3,
EPHX3, BRD4, CDK12, GOLGA6A, UACA, PALM3, DCAF15, PODNL1, IL27RA, RLN3, BRME1, CC2D1A, NPTN, NDUFB7, CLEC17A, IKZF3, MIR211, SIRPB1, CELF6, PKM, LOXL1-AS1, RYR1, NEO1, IER2, STX10,
NACC1, LYL1, TRMT1, AK3, LOC283710, GSDMB, MARCO, KLF13, DMRT3, DGAT2L6, NWD1, LOXL1, KRTAP9-9, FBXW9, DHPS, MAN2B1, WDR83, WDR83OS, CPAMD8, TNPO2, TPM4, EDA, GADD45GIP1, RAD23A, DAND5,
FARSA, CALR, RFX3, KLF2, GIPC1, PTGER1, ADGRE5, DDX39A, EPS15L1, GLDC, ADGRL1, RFX1, LOC100507373, ASF1B, SAMD1, PRKACA, LOC113230, MIR181D, MIR181C, MIR24-2, MIR27A, NANOS3, MIR23AHG, MIR23A, MRI1,
C19orf53, YJU2B, ZSWIM4, MGAT4C, STAC2, TLN2, CACNB1, RPL19, ARL5C, MTMR10, RCN2, ADGRE3, CACNA1A, FAM219B, MPI, FAN1, ADGRE2, PARP6, TSPAN3, PLXDC1, FBXO47, LRRC37A11P, ORMDL3, KRTAP4-9, KRTAP4-1,
KRTAP4-3, KRTAP4-2, KRTAP4-5, KRTAP4-4, KRTAP4-6, IDH3A, LOC729739, CYP11A1, DMRT1, KRT10-AS1, KRT39, KRT12, KRT23, KRT20, KRT10, KRT28, KRTAP3-1, KRTAP3-2, KRTAP3-3, KRT40, KRTAP1-5, LOC645752, ZNF564, TMEM38A, KRTAP9-2,
MYO9B, ZNF791, DNAJA4, SKIC8, CRABP1, ACSBG1, AP1M1, PKN1, EDC3, CYP1A1, CLK3, SEMA7A, KRTAP9-4, SCAMP2, MIR4313, CIMAP1C, DNM1P35, NEIL1, MIR631, MAN2C1, GOLGA6D, GOLGA6C, COMMD4, SNX33, CSPG4,
IMP3, SNUPN, AKAP8, TECR, COX5A, RPP25, PPCDC, LINC00597, ZNF442, ZNF799, NFIX, LASP1NB, LOC100131347, HMG20A, IGFBP4, LRRC3C, CSF3, GSDMA, MED1, PSMD3, KRT26, KRT25, KRT27, GJD3, KRTAP4-7,
KRT222, SMARCE1, KRTAP9-1, KRTAP4-12, KRTAP4-8, KRTAP1-3, LOC253044, ZNF709, GPR179, MRPL45, LOC100506085, TUSC3, OR10H2, SPMAP1, MIR4727, SNORA21, CWC25, PIP4K2B, ARID3B, UBL7, UBL7-DT, LMAN1L, ULK3, CPLX3, MIR4513,
CSK, FBXO22-AS1, FBXO22, PRMT2IP, UBE2Q2, PTPN9, NFIB, AKAP8L, KRTAP9-8, SCAMP5, LINC01098, ZNF433, ZNF763, IREB2, ZNF491, ZNF440, TNS4, JUN-DT, CCR7, RCL1, CCDC33, RSPO1, DNALI1, GNL2, EPHA10, AIRIM,
CDCA8, SH2D7, LOC91450, TBC1D2B, SERBP1, LINGO1, SOCS7, NR1D1, MIR5581, SNIP1, MEAF6, CYP1A2, MIR4726, MIR4734, PCGF2, EPOP, MLLT6, CISD3, PSMB3, RPL23, NRG4, IL12RB2, CTDSPL, KANK4, SIN3A,
MIR1262, HERC2P10, ZNF563, ZNF833P, ZNF823, ZNF439, ZNF441, FBXL20, MED24, THRA, CDC6, KRT24, RARA, TOP2A, KRTAP4-11, FREM1, INSL5, MIR3117, IL23R, RAPGEFL1, TYRO3P, ETFA, IPO13, LOC646762, ARIH1,
GADD45A, ZNF20, DIRAS3, ZNF627, ZNF878, ZNF69, TAOK3, SKINT1L, DNAI4, DYNLT5, C1orf141, ZC3H12A, WIPF2, MSL1, CASC3, CYP4F11, KRTAP9-3, LASP1, OTUD7A, LOC440434, ACP5, PSTPIP1, HSD52, ZNF625, ZNF788P,
ZNF44, ZNF136, GNG12, ZNF625-ZNF20, BNC2, ZNF700, MIR4322, EIF3G, DNMT1, S1PR2, SNORD105, SNORD105B, P2RY11, SHFL, SLC35D1, MIER1, SGIP1, ZNF443, ZNF653, ELOF1, PRKCSH, ODAD3, CNN1, ECSIT, ELAVL3,
RGL3, EPOR, SWSAP1, LITATS1, SRCIN1, SLC35E1, MAP7D1, CSF3R, MRPS15, OSCP1, ZNF844, DUSP14, C17orf78, NLRP2, RDH8, KRTAP1-1, TMEM205, PLPPR2, RAB3D, ANGPTL8, MIR4255, ARHGAP23, EVA1B, STK40, MNMIP1,
TIMM29, YIPF2, NOS2, TACSTD2
